Relations of Homo sapiens LNPK in MSigDB transcription factor motif sets, through Pathway Commons

LNPK has its expression controlled by ARNT; CEBPA; FOXF2; FOXJ1; FOXL1; IL10; MEIS1; MYC; NFE2L1; PAX4; SREBF1; TGIF1.